bladder carcinoma
Mus musculus, Alliance of Genome Resources disease annotations

A urinary bladder cancer that has material basis in abnormally proliferating cells derives from epithelial cells.

Identifier: DOID:4007
Synonyms: carcinoma of bladder; carcinoma of urinary bladder; urinary bladder carcinoma
Parent terms: is a urinary bladder cancer; is a carcinoma
Child terms with annotated genes: bladder squamous cell carcinoma (1); bladder urothelial carcinoma (5)
Evidence codes: IEA electronic annotation

Associated genes (1):
- Pmf1 (polyamine-modulated factor 1): implicated via orthology, IEA based on PMF1 (Hsa)

Further genes annotated to more specific terms (6):
- Ca2 (carbonic anhydrase 2)
- Fgfr3 (fibroblast growth factor receptor 3)
- Sf3b1 (splicing factor 3b, subunit 1)
- Pten (phosphatase and tensin homolog)
- Actl7a (actin-like 7a)
- Kdm6a (lysine (K)-specific demethylase 6A)
